Gene list: hereditary lymphedema
Species: Homo sapiens
Database: Harmonizome dataset DISEASES Text-mining Gene-Disease Association Evidence Scores
Description: A lymphedema commonly located_in legs, caused_by congenital abnormalities in the lymphatic system. (Human Disease Ontology, DOID_0050580)
Set type: disease
Association: gene-disease associations from automated text-mining of biomedical literature
Measurement: association by text-mining

Genes (24):
FOXC2, FLT4, VEGFC, SOX18, ARAP3, ITGA9, PROX1, FOXC1, VEGFD, PTPN14, EFNB2, FOXO3, PDPN, CCBE1, CANX, FGFR4, FOXP2, LYVE1, GJC2, ANGPT2, ANGPT1, ATP7A, PTPN11, KDR
